Organism: Homo sapiens
Source: ChEA3 tissue library, cervix
Content: genes co-expressed with the factor in samples of this tissue

Co-expressed genes (300):
GTF2IP7, HLA-L, PDXDC2P, POLR1HASP, BEAN1, SUGT1, PARGP1, XKR5, BMS1P4, BMS1P2, CHST6, RP11-458D21.5, SLC71A3P, ZNF518A, TMEM231, CCDC150P1, KCNJ13, ZC3H10, HAPSTR1, CASP8AP2, RP1-283E3.4, RP11-572F4.1, GUSBP2, LRRC37BP1, TAC4,
SUGT1P3, ZC3H6, ADIPOQ, HNRNPA1P76, RHEX, AC097374.2, RP3-472M2.2, NBPF1, CCDC180, RP11-504P24.3, RP5-1063M23.3, MLYCD, SHISAL2A, CROCCP3, RP11-124L9.6, CAMK2A, SDHAP1, FAM231D, SASH3, FUT4, CCDC32, RP11-100G15.12, PCBP2P1, ASRGL1, BLID,
KRT18P57, MRPS6P2, UBE2L2, FBXL22, RP11-686G8.1, RP11-6L6.2, BPHL, FAM238B, FRRS1L, RP1-37E16.12, ADAM20, ULK4P2, CTB-20D2.1, STRIP1, RP4-803A2.2, SERHL2, RP4-533D7.3, ZC3H12B, ADH1B, RP11-701H24.9, SEPTIN7P6, EEF1DP2, CSNK1A1P1, RP3-454G6.2, XX-FW81066F1.2,
TAOK1, INSL6, RPL23AP52, SMIM31, VASH1, TRGV4, PDZK1, RP11-454P7.3, GFOD3P, SLC5A1, ACKR5, CROCC2, TMEM260, SPAAR, RP11-495P10.10, RBBP4P2, FGF14, EIF4ENIF1, TPTE2P5, RAB40A, ZNF773, RP11-33B1.1, ENO4, DNAJB13, RFX4,
RP11-1223D19.1, MYOT, FAM153B, ENDOU, TRGV3, SLC16A12, H2BP2, AGAP5, RP11-84A14.6, AC093642.5, AGAP13P, ZBTB32, FAM135B, KIF28P, SPDYE1, CYP4A11, HMGN2P35, AKAP17BP, ZNF564, KCNN3, RP11-322N21.2, RP11-401E9.3, GLUD1P3, RP11-98L12.2, HMGN2P38,
TAS2R12P, ULK4P1, RPL13P6, CTC-250P20.2, BP-2189O9.2, KRASP1, RP11-574K11.31, TAL1, RP11-507M3.1, AC108938.5, TUBA3D, NR2E3, TPTEP1, RP11-23J9.7, CTD-2104P17.1, RP11-505K9.4, DNM1P51, ANKRD20A17P, AC130709.1, SSPOP, C1QTNF9, CCDC148, IFT38, AMY1B, ENPP7P1,
KCNC2, PLGLB1, GRIP2, WASHC2FP, CAPN3, VMA12, C14orf180, RP11-144C15.1, TCL1B, KCNJ10, NKAPP1, CPSF1P1, RP5-937E21.8, RPS3AP34, PPP2R2D, CCDC196, MRPL35P3, TIE1, OR5BK1P, CLRN1, AC004381.8, VPS11, FXYD2, GPR79P, RP11-6B6.3,
HNRNPA1P68, RP11-741G21.1, PZP2P, RP1-131F15.2, PLGLB2, OFD1P6Y, RP11-613H2.1, RP11-586K12.13, PTP4A1P6, RP11-472I20.5, PAH, FAM25G, FRG1HP, RP11-403I13.9, BP-2171C21.2, RP11-73B2.6, RP11-848G14.2, AC016582.2, TUNAR, OR51C1, FAM86HP, RP11-848P1.9, KRT18P60, SAA2, PNOC,
RP11-166N6.3, TTC36, OR5AH1P, CTB-16J4.1, RP11-402G3.5, HEATR4, YWHAEP7, OR7E13P, RPSAP41, HSFY2, RP11-574E24.3, RP11-481L19.2, ADRB3, ACSM5P1, PFN1P10, RP11-481L19.3, PGAM2, CTD-2285G11.1, OR52V1P, OR5BT1P, REG3A, RP11-404P21.9, PDZK1P1, SULT1A3, RP11-433C9.3,
PRSS2, RSU1P3, UGT2A3, FXYD6-FXYD2, UBE2Q2P11, H3P4, CADM3, ANTXRLP1, PRSS51, RNF186, ADAM20P1, DEFB109B, BMS1P7, MGAM2, CCDC179, ZNF839, TRBV27, IGKJ2, RP11-15B24.3, AC023908.1, PPP1R2P2, MRPL42P4, ACSM5, FRMPD2, CSPG4P11,
CTD-2547E10.6, TRGV1, DLGAP2, HCG22, IGKJ1, EEF1DP7, NUS1P2, GRM5, DEFB109A, RFLNA, CLDN34, UBE2Q2P6, RP11-434D12.1, AC005779.2, OR51K1P, PARP4P3, ZNF727, PFN1P8, ZNF705A, ABCB1, INHCAP, RP4-809F18.1, RPL23AP34, RP11-1036E20.7, SPINK7,
TREH, ANKRD62P1, RP11-65B7.2, AC131097.4, DPPA2P4, PPP1R2P1, MS4A15, LINC02572, BMS1P21, RP11-106M3.2, MUC22, ZCCHC18, FAM3D, FMO2, RP11-508N22.9, IGKJ4, SHISA6, CEACAM20, MYCN, RP11-885B4.2, LRCOL1, OR7E101P, CYP4F24P, CSPG4P5, CAVIN2

Transcription factor: ZNF19 (zinc finger protein 19)
